Organism: Homo sapiens
Source: miEAA, GO Annotations indirect mature

microRNAs (62):
- hsa-miR-1247-3p
- hsa-miR-1273h-5p
- hsa-miR-149-3p
- hsa-miR-155-5p
- hsa-miR-15b-5p
- hsa-miR-1827
- hsa-miR-1910-3p
- hsa-miR-214-5p
- hsa-miR-219b-3p
- hsa-miR-24-3p
- hsa-miR-2467-3p
- hsa-miR-302f
- hsa-miR-30b-3p
- hsa-miR-30c-1-3p
- hsa-miR-30c-2-3p
- hsa-miR-3122
- hsa-miR-3123
- hsa-miR-3165
- hsa-miR-335-5p
- hsa-miR-34a-5p
- hsa-miR-3605-5p
- hsa-miR-3612
- hsa-miR-363-5p
- hsa-miR-3689a-3p
- hsa-miR-3689b-3p
- hsa-miR-3689c
- hsa-miR-383-3p
- hsa-miR-3913-5p
- hsa-miR-3919
- hsa-miR-4284
- hsa-miR-4433a-3p
- hsa-miR-4466
- hsa-miR-4493
- hsa-miR-450a-1-3p
- hsa-miR-4649-3p
- hsa-miR-4728-5p
- hsa-miR-4746-3p
- hsa-miR-4747-5p
- hsa-miR-4753-5p
- hsa-miR-4768-3p
- hsa-miR-5196-5p
- hsa-miR-6499-3p
- hsa-miR-650
- hsa-miR-6511a-5p
- hsa-miR-6513-5p
- hsa-miR-6514-3p
- hsa-miR-6745
- hsa-miR-675-5p
- hsa-miR-6779-5p
- hsa-miR-6780a-5p
- hsa-miR-6785-5p
- hsa-miR-6788-5p
- hsa-miR-6799-5p
- hsa-miR-6811-3p
- hsa-miR-6847-3p
- hsa-miR-6847-5p
- hsa-miR-6883-5p
- hsa-miR-7106-5p
- hsa-miR-764
- hsa-miR-7977
- hsa-miR-887-5p
- hsa-miR-9500

microRNA set: sterol 14-demethylase activity (GO:0008398)
